Disease: Rabin-Pappas syndrome
Species: Homo sapiens
Database: Rat Genome Database disease ontology annotations
Description: This disease is a multisystemic disorder characterized by severely impaired global development apparent from infancy, feeding difficulties with failure to thrive, small head circumference, and dysmorphic facial features. Affected individuals have impaired intellectual development and hypotonia; they do not achieve walking or meaningful speech.
Identifier: DOID:9009270
Synonyms: RAPAS
Parent terms: is a Multiple Abnormalities
Evidence codes: IAGP association of genotype and phenotype

Genes annotated directly (1):
- SETD2 (SET domain containing 2, histone lysine methyltransferase): IAGP from OMIM; IAGP from ClinVar PMID:25741868
